epidermolysis bullosa, junctional 3A, intermediate
Homo sapiens, GenCC gene-disease validity submissions

Identifier: MONDO:0030748

Genes (1):
- LAMC2 (laminin subunit gamma 2): strong (autosomal recessive, PanelApp Australia) PMID:11810295 PMID:24533970
